Organism: Homo sapiens
Source: Enrichr library Rummagene kinases
Set type: gene sets mined from supplementary tables of open-access papers
Resource: https://rummagene.com/

Genes (38):
ARID1A, AXL, BCORL1, BTK, CCND2, CDC73, CDKN2A, CRKL, CXCR4, EED, ERBB4, FANCC, FGF19, FGFR4, GATA3, GRM3, ID3, IRF4, KDM6A, KRAS, MAP3K13, MERTK, MSH3, MYCN, NOTCH1,
NTRK3, PBRM1, PIK3CA, PPP2R1A, PTPRO, RAD52, RICTOR, SETD2, SNCAIP, STAT3, TIPARP, VEGFA, ZNF703

Set: PMC10134333-CAM4-12-8445-s001.docx-0-AKT3 AKT3
Study: PMC10134333
